Organism: Canis lupus familiaris
Source: Gene Ontology annotations
Aspect: biological process
Evidence codes: IEA electronic annotation

Genes annotated directly (1):
- MESP1 (mesoderm posterior bHLH transcription factor 1): involved in, IEA

GO term: cardioblast anterior-lateral migration
The orderly movement of a cardioblast toward the head and laterally to form the heart field. A cardioblast is a cardiac precursor cell. It is a cell that has been committed to a cardiac fate, but will undergo more cell division rather than terminally differentiating.
Identifier: GO:0003259
Parent terms: is a cardioblast migration
